Organism: Homo sapiens
Source: GTRD 20.06
Method: at least one ChIP-seq meta-cluster of the factor in the promoter, -1000 to +100 bp from the transcription start site

Bound genes (163):
AP001160.2, CDKL3, JKAMP, MTHFS, HS3ST1, ATP10B, EFHB, SLC28A2-AS1, WDR4, FBXO24, ENSG00000273345, LIG1, DYNLT1, NDUFB2, ARRB1, ENSG00000240790, LRCH4, TRUB2, ENSG00000271040, STAM2, NCSTN, ALOX12B, TMEM9B, CALCOCO1, LINC01635,
C16orf95-DT, RITA1, ENSG00000254860, SAR1B, DNAJC17, TM2D1, MGAT1, GPBP1L1, PRMT5, PIGO, FBXL17, MCM2, PDCD10, AFG1L, BAZ2A, DPP4, NBR1, ENSG00000249085, MCEE, GLUL, COQ7-DT, PSRC1, PPP2CA, MBD4, ENSG00000244573,
TMEM242, COPA, AMACR, IFT122, HSD17B4, NDUFV3, SERPINI1, ECSIT, ENSG00000277599, BSDC1, CCT6A, ENSG00000280161, JMY, MIR4638, TCHP, AL360012.1, RPUSD4, CAST, PRMT5-DT, DNAJB12, ORMDL1, FSTL3, LINC02851, REX1BD, DDR1,
TMEM69, RPLP0, EFCAB5, ZC3HAV1, CCDC18, AC022509.3, ENSG00000258010, PDK1, TOB2, TTLL4, PIGO-AS1, WBP4, ETF1, PLK3, MRPL57, CATSPERG, NOSIP, ENSG00000270177, CANX, HAGH, TTC14-DT, SNHG15, ELP1, RAB5A, PXN-AS1,
VDAC2, ZNF428, ERAP1, H4C1, SUB1, AC009097.4, ZNF280B, ENSG00000203441, SND1, OSBPL8, GMNN, ENSG00000278050, L3HYPDH, MMAB, ENSG00000267340, TPRA1, ABITRAM, TRIM41, LOC101929657, LAMTOR4, PSPH, COQ7, ENSG00000245281, ELF1, PPP4R3B,
MIR3661, ZFYVE19, COQ4, SUCLG1, ENSG00000223745, MVK, TAF6L, ATP8B1, ATF7IP, BRCA1, NDUFB2-AS1, PMS1, PLEKHA8, TACC1, RNU11, ATG5, UBE2B, SKA3, PRPF4, LINC00339, ENSG00000267002, DHX8, ZSWIM9, ASAH1, GCHFR,
TTC14, DTL, FKBP14, AATF, FMC1, STAT6, RPLP1, DPH5, SIRAL1, PPP4R3B-DT, MPHOSPH10, SCAMP2, LUC7L2

Factor: HOXD11 (homeobox D11)
